Soft tissue neoplasm
Homo sapiens, Human Phenotype Ontology gene annotations

A tumor (abnormal growth of tissue) that arises from the soft tissue. The most common types are lipomatous (fatty), vascular, smooth muscle, fibrous, and fibrohistiocytic neoplasms.

Identifier: HP:0031459
Parent terms: is a Neoplasm by anatomical site
Child terms with annotated genes: Diffuse leiomyomatosis (4); Myofibromatosis (2); Desmoid tumor (7)

Genes with this phenotype in their diseases (3):
- APC (APC regulator of Wnt signaling pathway): Familial adenomatous polyposis (ORPHA:733, very rare)
- NAB2 (NGFI-A binding protein 2): Solitary fibrous tumor (ORPHA:2126, occasional)
- STAT6 (signal transducer and activator of transcription 6): Solitary fibrous tumor (ORPHA:2126, occasional)

Further genes annotated to more specific terms (12):
BMPR1A COL4A3 COL4A4 COL4A5 COL4A6 CTNNB1 GREM1 MUTYH NOTCH3 PDGFRB POT1 SPRED1
